FGGY (Homo sapiens): relations recorded in curated interaction databases

FGGY interacts with EAF1 (IntAct/BioGRID) [PMID 26186194, 28514442, 33961781]; HNRNPL (BioGRID) [PMID 28611215]; MRPS22 (IntAct/BioGRID) [PMID 30021884]; NSFL1C (IntAct/BioGRID) [PMID 26389662, 28514442, 33961781].